Organism: Homo sapiens
Source: Enrichr library DGIdb Drug Targets 2024
Set type: protein targets of a drug or compound
Resource: https://dgidb.org/

Genes (11):
CEP43, FGFR1, FGFR1OP2, FGFR2, FGFR3, FGFR3P1, FGFR4, FGFRL1, FLT1, FLT4, KDR

Gene list: BRIVANIB
